Compound: Stilonium iodide
Species: Homo sapiens
Database: DSigDB
Evidence: ChEMBL activity

Targets (4):
- APOBEC3G (apolipoprotein B mRNA editing enzyme catalytic subunit 3G): IC50 2570.0 nM
- BAZ2B (bromodomain adjacent to zinc finger domain 2B): Potency 56234.1 nM
- APOBEC3A (apolipoprotein B mRNA editing enzyme catalytic subunit 3A): IC50 2330.0 nM
- NFE2L2 (NFE2 like bZIP transcription factor 2): Potency 14581.0 nM
